Organism: Mus musculus
Source: miEAA, GO Annotations indirect mature

microRNAs (3):
- mmu-miR-335-3p
- mmu-miR-7b-5p
- mmu-miR-690

microRNA set: protein farnesyltransferase activity (GO:0004660)
